Vanishing White Matter Leukodystrophy with Ovarian Failure
Homo sapiens, Comparative Toxicogenomics Database

Identifier: MESH:C565836

Marker or mechanism genes (4):
- EIF2B1 (eukaryotic translation initiation factor 2B subunit alpha): OMIM 603896
- EIF2B2 (eukaryotic translation initiation factor 2B subunit beta): PMID 12707859
- EIF2B5 (eukaryotic translation initiation factor 2B subunit epsilon): PMID 12707859
- EIF2B4 (eukaryotic translation initiation factor 2B subunit delta): PMID 12707859
